Organism: Mus musculus
Source: miEAA, Cellular miRNAome Highly expressed mature

microRNAs (12):
mmu-let-7c-5p mmu-let-7f-5p mmu-let-7i-5p mmu-miR-100-5p mmu-miR-125b-5p mmu-miR-127-3p mmu-miR-148a-3p mmu-miR-181a-5p mmu-miR-21a-5p mmu-miR-22-3p mmu-miR-27a-3p mmu-miR-92a-3p

microRNA set: Highly expressed in Smooth muscle cell carotid artery
